Transcription factor: ZNF676 (zinc finger protein 676)
Species: Homo sapiens
Database: ChEA3, GTEx co-expression library
Content: the 300 genes whose expression follows the factor's most closely across GTEx samples

Co-expressed genes (300):
ZNF208, PCDHB15, SLC12A4, GFOD3P, ITGA9, DPY19L2, PABPC4L, CREB3L2, LAMB2, PRTG, ZNF728, SDC2, ZNF559, POLI, OBSL1, PRPF40B, TTC14, ZNF135, MTR, PARM1, LTBP3, GOLGA8R, RGL3, TINAGL1, TTC28,
CPQ, TEAD2, GOLGA8M, TCF7L1, BCAP29, ZNF577, SMAD9, MXRA7, SCMH1, MSANTD2, IFT43, CLN5, EFCAB13, EOLA2-DT, HEMK1, SENP6, ID3, PPFIBP1, BCAM, ZNF160, NFATC4, SHE, BLOC1S2, SIX5, GOLGA8H,
PIBF1, GOLGA8K, EPOR, TCTN1, NEK9, TSHR, NPNT, HEYL, POFUT2, GOLGA8Q, CRYGN, TG, SLC26A7, ENG, MTA1, RBPMS, COL23A1, INIP, PLVAP, SNURF, ZNF804B, VSTM4, TMED4, RAB11B, RMST,
CBY1, BEND7, GLT8D2, ZNF727, THBS3, CCDC9B, DMTF1, PAX8, LURAP1, TMEM67, SALL4, ZNF518A, RBMS3, CCDC8, PKHD1L1, IFT140, ZNF300, ZDHHC1, MIR100HG, LINC01278, LZTS2, PPP6R3, GSK3B, IGFBP7, NPHP3,
MINDY4, ZNF512, ARHGEF17, GXYLT2, TMEM50B, MAMDC2-AS1, SNX1, RPUSD1, SLC4A5, ZNF76, ZNF496, BMPR1A, EPHA3, CACNA1C, EFEMP2, GOLGA8T, GLIS3, KDR, GATAD1, IFT81, WDR6, B3GNT9, IFTAP, PSMG3, GPD2,
LCN12, DNAAF4, SLC5A8, PDE8B, N4BP2L2, RYK, WDR73, RIN1, ZNF99, HEMK2, EOLA1-DT, VEGFA, CAV2, CRIP2, IYD, PHF1, ATRAID, ZBTB33, INPP5J, ITGB3, EBF4, WIPF2, SLC26A4, LUC7L2, WDR27,
CRKL, GOLGA8B, FLT4, BBS12, SAPCD2, AHSA2P, PLA2G6, PRDM5, BRI3BP, PTGIS, TMEM245, PPIC, COL4A4, TBC1D1, NKX2-1-AS1, COMMD9, PAN2, MIR3907, CD81, POP7, INTS3, C6orf89, RIMKLB, WDR19, PAFAH1B3,
SEMA3D, NKX2-1, SCUBE3, LIPG, RPS6KA4, INPPL1, ABI1, MRPS25, GLIS2, ZMAT1, GINM1, VTA1, PLA2R1, DAGLB, TASOR2, PDE3A, FBXO45, SLC39A13, ADAMTSL3, ESAM, BBS9, MAN2C1, PTPN21, ID4, NGF,
GRK1, WWTR1-AS1, ST3GAL1, ZBED5, PCDHB13, FCHO1, ASXL1, WFS1, DENND10, RBM6, TAOK3, AFF1, C2CD2L, PTK2B, DOP1B, LIMS2, ZNF471, CEP112, DVL3, FLT1, PEX11B, ADCY6, LINC01266, SORBS2, BID,
SOD3, ST6GAL2, SLC25A29, ZNF780B, KCTD5, IL11RA, SELENOI, MDC1, MATN2, ZNF251, KCNJ8, AP1S1, LEO1, PCDHB5, SREK1, KCNJ16, PPP1R13B, ZNF599, HOOK3, FOXE1, ZNF296, PRDM11, ADAMTS9-AS2, DIP2B, TBX22,
TBC1D14, ABL1, LINC01571, CCSAP, KLHL14, ZNF354B, WWTR1, PLCE1, VIPR2, ZNF875, KIF7, ARHGAP6, UBE2K, ZDHHC15, DOLPP1, EMCN, KANK2, ENTREP1, TMEM8B, DNAJC10, FBXL18, PNISR, ZMAT2, TMEM33, MMP15,
CCDC102A, ZRANB2, WWC2, DCK, CTBP2, PAWR, KLF16, IL15, PRPF19, KANSL1L, SLC41A1, FGFR1, PCDHB7, ZNF514, MICA, ZBTB26, TNS2, BROX, C1QTNF1, VPS33B, DCUN1D4, RASGRP1, PCID2, ADORA2B, ZBTB4
